Organism: Homo sapiens
Source: KEA3, Cheng.KSIN library
Content: kinase-substrate interactions compiled by Cheng and colleagues

Substrates (6):
AIRE, H3C1, LZTS1, MYRF, NEUROD1, PLK1

Kinase: HASPIN (histone H3 associated protein kinase)
